Organism: Homo sapiens
Source: Harmonizome dataset GeneSigDB Published Gene Signatures
Set type: PubMedID
Association: gene-PubMedID associations by PubMedID of publication reporting gene signature
Measurement: association by data aggregation

Genes (15):
CXCL2, CEBPD, RAF1, RBM39, TGFA, EWSR1, HNRNPF, TPM1, VEGFA, BTG2, FKBP5, GADD45A, LMNB1, SUMO1, RARG

Gene list: 15387888-Table1c
Study: PMID:15387888
Link: http://genesigdb.org/genesigdb/signaturedetail.jsp?signatureId=15387888-Table1c
